Relations of Homo sapiens SUCLA2 in curated interaction databases, through Pathway Commons

SUCLA2 interacts with AARS2 (BioGRID) [PMID 34079125]; ABHD10 (BioGRID) [PMID 31536960]; ACAD9 (BioGRID) [PMID 32877691]; ACADM (BioGRID) [PMID 26344197]; ACP6 (BioGRID) [PMID 31536960]; AGFG1 (BioGRID) [PMID 22939629]; AGO4 (IntAct/BioGRID) [PMID 19167051]; AGTRAP (IntAct/BioGRID) [PMID 25416956, 26871637, 32296183]; ALAS2 (BioGRID/HPRD) [PMID 10727444]; ANXA5 (BioGRID) [PMID 31536960]; ARL6IP1 (IntAct/BioGRID) [PMID 25416956, 26871637, 32296183]; AUH (BioGRID) [PMID 32877691]; BCL2L14 (IntAct/BioGRID) [PMID 30833792]; BIRC3 (BioGRID) [PMID 30948266]; C1QBP (BioGRID) [PMID 32877691]; CCDC90B (BioGRID) [PMID 32877691]; CCNF (BioGRID) [PMID 36114006]; CFL2 (BioGRID) [PMID 31536960]; CFTR (IntAct/BioGRID) [PMID 26618866, 36012204]; CKAP5 (IntAct/BioGRID) [PMID 30021884]; CLEC16A (BioGRID) [PMID 36538041]; CLPP (BioGRID) [PMID 31056398, 32628020]; CMTM5 (IntAct/BioGRID) [PMID 25416956, 26871637, 32296183]; COQ9 (BioGRID) [PMID 27499296]; COX8A (BioGRID) [PMID 34079125].
SUCLA2 interacts with CS (BioGRID) [PMID 32877691, 34079125]; CUL3 (BioGRID) [PMID 35563538]; DHRS7 (IntAct/BioGRID) [PMID 30021884]; DIRAS1 (BioGRID) [PMID 33961781]; DLD (BioGRID) [PMID 31536960]; DLST (BioGRID) [PMID 26344197]; DNLZ (IntAct/BioGRID) [PMID 28514442, 33961781]; E2F1 (BIND) [PMID 12808131]; EGFR (BioGRID) [PMID 24797263]; EGLN3 (BioGRID) [PMID 26972000]; EPS8L2 (BioGRID) [PMID 35831314]; ESR2 (BioGRID) [PMID 29509190]; ETFA (BioGRID) [PMID 26344197]; EXD2 (BioGRID) [PMID 32877691]; EZH2 (BioGRID) [PMID 36517590]; FAF2 (BioGRID) [PMID 26389662]; FAM9B (IntAct/BioGRID) [PMID 25416956]; FASTKD5 (BioGRID) [PMID 32877691]; FBXW7 (BioGRID) [PMID 33658012]; FDXR (BioGRID) [PMID 31536960]; FH (BioGRID) [PMID 31536960]; FHIP1B (IntAct) [PMID 34882091]; FHIP2A (IntAct) [PMID 34882091]; FHIP2B (IntAct) [PMID 34882091]; FKBP7 (IntAct/BioGRID) [PMID 32296183].
SUCLA2 interacts with FNDC3A (BioGRID) [PMID 32963011]; GATD3 (BioGRID) [PMID 32877691]; GFM1 (IntAct/BioGRID) [PMID 28514442, 32877691]; GRHPR (BioGRID) [PMID 22939629, 26344197]; GRPEL1 (BioGRID) [PMID 31536960]; GRSF1 (BioGRID) [PMID 29395067, 32877691]; GTPBP10 (IntAct/BioGRID) [PMID 28514442, 33961781]; HARS2 (IntAct/BioGRID) [PMID 28514442, 33961781]; HDLBP (BioGRID) [PMID 36244648]; HINT2 (BioGRID) [PMID 32877691]; HNF4A (BIND) [PMID 14988562]; HNRNPL (BioGRID) [PMID 28611215]; HPDL (BioGRID) [PMID 22939629]; HSCB (IntAct/BioGRID) [PMID 28380382, 33957083]; HSPA8 (BioGRID) [PMID 32687490]; HSPD1 (IntAct/BioGRID) [PMID 29568061]; HTRA2 (BioGRID) [PMID 31536960]; IDH3A (BioGRID) [PMID 22939629, 26344197]; IMMP2L (IntAct/BioGRID) [PMID 31617661]; IQGAP2 (IntAct/BioGRID) [PMID 28514442, 33961781]; IRF2 (IntAct/BioGRID) [PMID 30833792]; L3MBTL1 (IntAct/BioGRID) [PMID 27705803]; LMNA (BioGRID) [PMID 32344865]; LONP1 (BioGRID) [PMID 32877691]; LONP2 (IntAct/BioGRID) [PMID 28514442, 33961781].
SUCLA2 interacts with LRPPRC (BioGRID) [PMID 32877691]; LRRC36 (IntAct/BioGRID) [PMID 30021884]; MAEA (BioGRID) [PMID 33961781]; MAGEA11 (IntAct/BioGRID) [PMID 32296183]; MAL2 (IntAct/BioGRID) [PMID 32296183]; MAPT (IntAct) [PMID 35063084]; MCCC1 (IntAct/BioGRID) [PMID 28514442, 33961781]; MCU (BioGRID) [PMID 32877691]; MCUB (BioGRID) [PMID 32877691]; MDH1 (BioGRID) [PMID 31536960]; MDH2 (BioGRID) [PMID 32877691]; METAP2 (IntAct/BioGRID) [PMID 28514442, 33961781]; METTL15 (BioGRID) [PMID 32877691]; METTL17 (BioGRID) [PMID 32877691]; MGST3 (IntAct) [PMID 29568061]; MKLN1 (IntAct/BioGRID) [PMID 28514442, 33961781]; MRM1 (BioGRID) [PMID 29568061]; MRPL11 (BioGRID) [PMID 32877691]; MRPL12 (BioGRID) [PMID 22939629]; MRPL58 (IntAct/BioGRID) [PMID 20186120, 32877691]; MRPS26 (BioGRID) [PMID 32877691]; MRRF (BioGRID) [PMID 32877691]; MTERF3 (BioGRID) [PMID 32877691]; MTG2 (BioGRID) [PMID 32877691]; MTIF2 (IntAct/BioGRID) [PMID 28514442, 32877691, 33961781].
SUCLA2 interacts with MTIF3 (BioGRID) [PMID 32877691]; MTNAP1 (IntAct/BioGRID) [PMID 28514442, 32877691, 33961781]; MTNR1A (IntAct/BioGRID) [PMID 26514267]; MTRES1 (BioGRID) [PMID 32877691]; MTRF1 (BioGRID) [PMID 32877691]; MTRF1L (BioGRID) [PMID 32877691]; MTRFR (BioGRID) [PMID 32877691]; NADK2 (BioGRID) [PMID 22939629]; NAXE (BioGRID) [PMID 31536960]; NFATC2 (BioGRID) [PMID 27637333]; NFS1 (BioGRID) [PMID 26344197]; NFU1 (BioGRID) [PMID 31536960]; NIT2 (BioGRID) [PMID 22939629]; NR2C2 (BioGRID) [PMID 30463901]; NT5C3A (IntAct/BioGRID) [PMID 30833792]; NTRK1 (BioGRID) [PMID 25921289]; NXPH1 (BioGRID) [PMID 33961781]; OPTN (IntAct) [PMID 32814053]; OXCT1 (BioGRID) [PMID 22939629, 31536960]; PDHA1 (BioGRID) [PMID 34079125]; PDK1 (IntAct/BioGRID) [PMID 29568061]; PITRM1 (BioGRID) [PMID 31536960]; PLEKHA4 (BioGRID) [PMID 31091453]; PMPCA (BioGRID) [PMID 31536960, 32877691]; PMPCB (BioGRID) [PMID 31536960, 32877691].
SUCLA2 interacts with POGLUT3 (BioGRID) [PMID 31536960]; PPP1CA (IntAct) [PMID 25593058]; PRKN (BioGRID) [PMID 35256949, 35509820]; PSMC2 (BioGRID) [PMID 26344197]; PSMD14 (IntAct/BioGRID) [PMID 19615732]; RAB2A (BioGRID) [PMID 26344197]; RAD21 (IntAct/BioGRID) [PMID 28514442, 33961781]; RAF1 (BioGRID) [PMID 36244648]; RBM4 (BioGRID) [PMID 22939629]; REXO2 (BioGRID) [PMID 31536960]; RHOG (BioGRID) [PMID 31871319]; RPUSD4 (BioGRID) [PMID 32877691]; RRM1 (BioGRID) [PMID 22939629]; S100A16 (BioGRID) [PMID 22939629]; SAR1B (BioGRID) [PMID 35271311]; SDHA (BioGRID) [PMID 22939629]; SDHB (BioGRID) [PMID 26344197]; SEC22B (BioGRID) [PMID 22939629]; SEC23A (IntAct/BioGRID) [PMID 32296183]; SH3BGRL3 (BioGRID) [PMID 31536960]; SIRT4 (IntAct) [PMID 25525879]; SLIRP (BioGRID) [PMID 32877691]; SOD2 (BioGRID) [PMID 31536960]; SPRTN (BioGRID) [PMID 33567341]; SSBP1 (BioGRID) [PMID 32877691].
SUCLA2 interacts with SSR4 (BioGRID) [PMID 26344197]; STXBP1 (BioGRID) [PMID 31536960]; SUCLG1 (IntAct/BioGRID) [PMID 22939629, 26344197, 28514442, 31536960, 33961781]; SUCLG2 (BioGRID) [PMID 31536960]; TACO1 (BioGRID) [PMID 32877691]; TAF1 (BIND) [PMID 12808131]; TBRG4 (BioGRID) [PMID 32877691]; TES (BioGRID) [PMID 28378594]; TEX101 (IntAct/BioGRID) [PMID 30097533]; TFAM (BioGRID) [PMID 32877691]; TMEM70 (BioGRID) [PMID 32877691]; TNFRSF10A (IntAct/BioGRID) [PMID 30833792]; TNFRSF10D (IntAct/BioGRID) [PMID 32296183]; TRAP1 (BioGRID) [PMID 34079125]; TRIM28 (BioGRID) [PMID 29955894]; TRIM67 (BioGRID) [PMID 36215168]; TRMT61B (IntAct/BioGRID) [PMID 29568061]; TRUB2 (BioGRID) [PMID 32877691]; TSFM (BioGRID) [PMID 32877691]; TUFM (BioGRID) [PMID 32877691]; UBXN8 (BioGRID) [PMID 26389662]; UCHL1 (BioGRID) [PMID 31536960]; VWA8 (BioGRID) [PMID 32877691]; YARS2 (BioGRID) [PMID 31536960]; ZFYVE1 (BioGRID) [PMID 33499712].
SUCLA2 interacts with ZMYND19 (IntAct/BioGRID) [PMID 28514442, 33961781]; ZNF146 (IntAct/BioGRID) [PMID 28514442, 33961781]; ZRANB1 (BioGRID) [PMID 35944360].
SUCLA2 is affected by magnesium(2+) (IntAct) [PMID 14681455, 32627745].
SUCLA2 is in a complex with SUCLG1 (IntAct/CORUM) [PMID 14681455, 15234968, 32627745].